Organism: Homo sapiens
Source: Harmonizome dataset Pathway Commons Protein-Protein Interactions
Set type: interacting protein
Association: protein-protein associations from low-throughput or high-throughput protein-protein interaction data
Measurement: association by data aggregation

Genes (2):
MEN1, ZNF423

Gene list: EBF3
early B-cell factor 3. This gene encodes a member of the early B-cell factor (EBF) family of DNA binding transcription factors. EBF proteins are involved in B-cell differentiation, bone development and neurogenesis, and may also function as tumor suppressors. The encoded protein inhibits cell survival through the regulation of genes involved in cell cycle arrest and apoptosis, and aberrant methylation or deletion of this gene may play a role in multiple malignancies including glioblastoma multiforme and gastric carcinoma. [provided by RefSeq, Sep 2011] (NCBI Entrez Gene Database, 253738)
Link: http://www.ncbi.nlm.nih.gov/gene/253738
